Organism: Homo sapiens
Source: Harmonizome dataset GO Biological Process Annotations
Set type: biological process
Association: gene-biological process associations from curated gene annotations
Measurement: association by literature curation

Genes (37):
- CUX2 (cut like homeobox 2)
- PLK2 (polo like kinase 2)
- CAMK2B (calcium/calmodulin dependent protein kinase II beta)
- PTEN (phosphatase and tensin homolog)
- CDK5R1 (cyclin dependent kinase 5 regulatory subunit 1)
- CAPRIN1 (cell cycle associated protein 1)
- NLGN3 (neuroligin 3)
- NLGN1 (neuroligin 1)
- CAPRIN2 (caprin family member 2)
- ARF6 (ARF GTPase 6)
- SRGAP2C (SLIT-ROBO Rho GTPase activating protein 2C)
- RELN (reelin)
- CDK5 (cyclin dependent kinase 5)
- EFNA1 (ephrin A1)
- PAK3 (p21 (RAC1) activated kinase 3)
- CFL2 (cofilin 2)
- CFL1 (cofilin 1)
- CAMK1 (calcium/calmodulin dependent protein kinase I)
- PALM (paralemmin)
- SIPA1L1 (signal induced proliferation associated 1 like 1)
- ITPKA (inositol-trisphosphate 3-kinase A)
- CPEB3 (cytoplasmic polyadenylation element binding protein 3)
- SRCIN1 (SRC kinase signaling inhibitor 1)
- APOE (apolipoprotein E)
- LPAR1 (lysophosphatidic acid receptor 1)
- PSEN1 (presenilin 1)
- SHANK1 (SH3 and multiple ankyrin repeat domains 1)
- EPHA4 (EPH receptor A4)
- SHANK3 (SH3 and multiple ankyrin repeat domains 3)
- LRRK2 (leucine rich repeat kinase 2)
- NGEF (neuronal guanine nucleotide exchange factor)
- NEURL1 (neuralized E3 ubiquitin protein ligase 1)
- MEF2C (myocyte enhancer factor 2C)
- LRP8 (LDL receptor related protein 8)
- IL2 (interleukin 2)
- PDLIM5 (PDZ and LIM domain 5)
- GPRASP3 (G protein-coupled receptor associated sorting protein family member 3)

Set: regulation of dendritic spine development
Any process that modulates the rate, frequency, or extent of dendritic spine development, the process whose specific outcome is the progression of the dendritic spine over time, from its formation to the mature structure. (Gene Ontology, GO_0060998)
Link: http://amigo.geneontology.org/amigo/term/GO:0060998
